# EOMES (eomesodermin)

Organism: Homo sapiens
Source: ChEA3, GTEx co-expression library
Content: the 300 genes whose expression follows the factor's most closely across GTEx samples

Co-expressed genes (300):
CCDC88B PYHIN1 CD247 FCRL6 FASLG TBX21 KLRK1 ZAP70 KLRG1 SAMD3 GZMM KLRD1 STK10 CD96 SH2D2A CD7 TIGIT KLRB1 CD160 CTSW GZMB PRF1 NKG7 SH2D1A SLA2
CD3E KLRF1 CARD19 ITGAL CD5 GZMK CD8A CD244 NCR3 RAB37 GZMH CD6 XCL2 PCED1B-AS1 IL12RB1 LCK GZMA CD40LG KLRC4 TXK ITK KCNA3 CD2 HCST CYTIP
DOK2 CD3D RNF166 CD8B UBASH3A KIR3DX1 FMNL1 KIR3DL2 DENND1C LINC02481 TRAT1 TSPAN32 GTPBP1 ICOS CARD11 TAGAP ANXA2R LCP2 RUNX3 ZBP1 ARL4C RASAL3 LY9 KIR2DL3 CD3G
PATL2 IL2RB TSEN54 CERKL NFKBID CXCR4 ZNF80 NCR1 AKNA EPB41 IL2RG SIRPG TMIGD2 CACNA1C-AS2 SYTL3 KLRC1 TNFRSF1B GNLY CCR4 HSH2D LIM2 KLRC3 AOAH XCL1 SHISAL2A
ARHGAP45 NMUR1 RHOF ARAP1-AS2 NLRC3 SIGLEC17P ABI3 PTPRCAP CD300A HLA-B ZNF831 SLFN12L MAP4K2 HCAR3 SFI1 KIR3DL1 TBC1D10C OSM RELT KIR2DL1 PRSS57 ARHGAP4 RASGRP1 PLAUR TBC1D25
GRAP2 SCML4 THEMIS HBA2 SEPTIN1 KCND1 H1-3 UBASH3B CD300E ANKLE1 TRAF3IP3 HBB ZNF276 ITGB2-AS1 CCR5 IL16 IKZF1 GFI1 LINC00299 TSPOAP1-AS1 PIK3R5 ACAP1 HAVCR2 TRIM11 PLCB2
PTPN4 CD37 INPP5D PLCXD2 C11orf21 PILRA SH2D1B SPNS3 KIR2DL4 PTPN7 SIPA1 CCDC22 CRTC2 USP3 DHX34 S1PR5 HBD CD28 GPR171 HCAR2 LAIR2 LINC00402 LINC01882 H1-4 HDAC10
C5AR1 GATAD2B IL10RA PLEK MYO1G ADGRG5 GNGT2 ZNF394 MXD1 CORO7 PSTPIP1 CD300LB ARHGEF1 FCN1 ASTL ARRB2 KIR2DS4 PAG1 BCORP1 C9orf72 YPEL3 TGFB1 SKAP1 WIPF1 PARVG
SLC2A3 PRR14 MICB SIDT1 GRK2 CTC1 LSP1 RAC2 LINC02325 LRFN1 H2BC18 IFNG ATG2A FAM13A-AS1 CD101 FCAR ARHGAP9 APOBEC3D LINC02384 RAB44 ADAM8 LINC00861 USF1 DRAXIN FYB1
TCF7 ARHGAP25 TMC8 LAX1 H2AC20 MCOLN1 LIMD2 HBA1 ITGB7 RUBCNL RRN3P2 FOXP3 FCGR3A ISG20 TREM1 WAS H2BC26 NINJ1 PRAM1 IFNL1 FGD3 AP4B1 LAG3 CNOT6L PTK2B
CLC RHOH DEDD2 GPR18 CEACAM8 CCNJL USP4 PDE6G LINC02273 TNFSF8 FERMT3 ABCA7 THEMIS2 HLA-A ADA2 DOCK2 CARD9 SNX20 CEACAM3 DEF6 LAT ARHGAP26 VAV1 ANKRD13D CRTAM
INPP4A CEP78 GMIP MEFV PTPRC NLRP3 SIGLEC7 PDCD1 H2AC25 BPI MPP1 TBC1D31 PADI4 SLAMF6 CLUHP3 LTB SAP25 SASH3 BIN2 LINC02561 PRKCZ-AS1 UCP2 RNF113A UNC13D FLT3LG
